protein targeting to vacuole (GO:0006623)
Caenorhabditis elegans, WormEnrichr library GO Biological Process AutoRIF

Set type: genes linked to the term through PubMed papers that mention both

Genes (18):
- hmt-1 (Heavy metal tolerance factor 1)
- vps-33.2 (Vacuolar protein sorting-associated protein 33B)
- sand-1 (Vacuolar fusion protein MON1 homolog)
- F21D5.3 (Multicopper oxidase;Plastocyanin-like domain-containing protein)
- rme-1 (Dynamin-type G domain-containing protein)
- mrp-4 (Multidrug resistance-associated protein 1)
- cup-5 (Polycystin cation channel PKD1/PKD2 domain-containing protein)
- bec-1 (Beclin homolog)
- deg-3 (Acetylcholine receptor subunit alpha-type deg-3)
- lgg-1 (Protein lgg-1)
- deg-1 (Degenerin deg-1)
- unc-51 (Serine/threonine-protein kinase unc-51)
- mec-4 (Degenerin mec-4)
- vps-33.1 (Vacuolar protein sorting-associated protein 33A)
- rab-7 (Ras-related protein Rab-7a)
- rme-8 (J domain-containing protein)
- rab-5 (small monomeric GTPase)
- fpn-1.1 (Solute carrier family 40 member)
